Organism: Homo sapiens
Source: ChEA3 tissue library, ovary
Content: genes co-expressed with the factor in samples of this tissue

Co-expressed genes (300):
CDCA7, ZSCAN9, CTD-2561J22.2, THAP10, DEPDC7, BBS4, AP000347.4, AC068533.7, GSS, GGNBP1, ATF4P4, TMEM177, EPS8L3, PRH1, RP1-7G5.5, PAICSP1, RP5-1061H20.3, LBR, HMGB1P31, RPS6P16, TRIM60P17, RAB40A, RPS15AP24, ZNF337, RP11-378J18.6,
RP11-1099M24.8, RP11-317B17.3, RPS12P18, RPL37P1, PRH1-PRR4, RP11-504G3.4, PARP4P3, SSMEM1, HNRNPA1P19, RPL30P4, RP11-301G23.1, RP1-128O3.5, RPL21P121, AC004837.3, BANF1P2, AC004004.2, COX4I1P2, CDX2, MCRIP2P1, AC097711.1, RPL7P26, RP1-138B7.4, KB-226F1.4, ADPRM, GLYATL3,
CYCSP38, RP11-123C5.5, RP11-535N6.2, AP1AR, CHCHD2P5, RP11-160N1.11, PDCD5P2, NCOA5, MTND4P11, AP000275.64, RP11-701B6.1, RP11-383G10.3, AC006539.2, RP11-230C9.1, RPL7AP65, MBLAC1, ATG4AP1, PSME3IP1, RP11-68D16.1, DEFA6, DAMA-236L13.19, ZNF18, RP11-116B19.2, RP4-682E18.1, PRMT5P1,
RP11-43A1.1, AC024937.2, CYB5B, RP11-432I13.5, FAM3D, RPS15AP38, UQCRBP1, GGPS1, OR7D1P, PCDH8P1, PABPC5, CTD-2515H24.1, RP11-626A5.2, RP11-807E13.2, RP11-169D4.3, APOBEC1, RP11-680G24.1, C1orf53, HESX1, UBE2V2P2, USP9YP4, RP11-319C21.1, TXNP4, DNAJA2, GAPDHP42,
GAPDHP67, PCOTH, CH17-248H7.3, RP11-111F5.6, HMGB1P12, DENR, RP11-407P18.1, LY6G6D, TRAT1, PHGR1, YARS2, AIFM1P1, ZNF971P, ALG3P1, INSL3, SUMO2P3, CMB9-14B22.1, RP11-392E22.9, RP4-706A16.3, RPL21P65, TMEM238L, MZT1, PEBP1P2, VTI1BP2, AC005077.5,
CTD-2267D19.4, BNIP3P17, APOOP4, RP11-368M16.7, KBTBD11, RP11-83M16.1, RP13-580B18.1, OLFM4, MTCO1P42, AC007041.2, PDK3, RP11-719K4.3, UNC119, EIF4E2P2, RP1-177A13.1, AC074121.4, SMARCD1, RP11-73B2.6, AC004938.5, NFYB, HSPE1P2, PHB1P14, HSPE1P6, TRMT61B, ORMDL1,
ERAL1, BUB1B, MIPEPP3, RPL21P103, NACAP5, RP1-273G13.2, DDC, HDAC1, SMIM24, DUX4L4, RP11-734J24.1, RP11-366L18.1, PRDX3P2, RP11-662B19.1, AC009965.1, EIF4A2P4, TCF24, GPA33, MRPS9, OR7D4, RPAP3, MYO1A, MFF, PHF24, RPL23P2,
RP11-26H16.1, RP11-416L21.1, RFKP2, GLOD4, PSMD4P1, ZC3HC1, RP11-552E4.3, CTD-2224J9.8, RSL24D1P4, RP1-49C23.1, HCG4P3, RP11-64D22.1, OR5AN1, HNRNPA1, ARPC3P5, ABHD10, PPIAP19, NACAP6, DUX4L28, IST1, RAB4A, TIGD6, MESP2, RP11-546B8.5, COX11,
FUCA2, SPRTN, RP11-726G23.12, LGALS4, ZNF691, RP11-156F23.2, STX19, NPIPB7, RP11-173A6.2, SLC25A3, SFTPC, CES2, PPIAP33, SCML2, RP11-681N23.1, NACA, HNRNPDL, RP11-137J7.3, RP11-27M5.1, HADHAP1, NR2C1, ARL8B, MELK, TBCE, VDAC1,
RP11-240E2.2, RP11-433O3.1, RWDD4, SPDYE17, ALDH9A1, EEF1E1-BLOC1S5, KRT8P36, TPT1P14, RPL12P36, RP11-366M4.1, CDC6, BTNL10P, RP11-405A12.1, GPR75-ASB3, DDX42, PWWP2A, ZNF726, AC013262.1, CTC-505O3.1, PIGW, VN1R2, HMGB1P19, RP11-445N18.3, ZBED10P, AC090804.1,
C5orf34, RP11-408P14.1, NAE1, FAM238B, EXOC2, PTGES3L-AARSD1, PSMA1, PLPP1, IMMT, DIMT1, C8orf74, SRSF5, EEF1A1P21, PPIAP11, KRT18P46, ARL6IP1P3, VTI1B, MLEC, AHCYP4, CYP2S1, CATSPERQ, CH17-39B16.1, HNRNPH1, METAP1, ZC2HC1C,
RPL23AP15, PPP2CA, RPL13AP23, RP11-12D5.5, HSPA9, CHPT1, RPL7P45, PPP2R5D, RPS6P22, BAG2, AB019441.29, TLCD4-RWDD3, RP11-1212A22.7, RP11-603K19.1, RP11-462B18.1, AC010733.5, SPMIP4, RP11-400K9.1, SFTPA1, RP11-151F5.2, XRCC6, HNRNPCP4, CCT5P1, ZNF749, DPEP1

Transcription factor: MTERF2 (mitochondrial transcription termination factor 2)
